# DCD

Organism: Homo sapiens
Source: Harmonizome dataset Pathway Commons Protein-Protein Interactions
Set type: interacting protein
Association: protein-protein associations from low-throughput or high-throughput protein-protein interaction data
Measurement: association by data aggregation

dermcidin. This antimicrobial gene encodes a secreted protein that is subsequently processed into mature peptides of distinct biological activities. The C-terminal peptide is constitutively expressed in sweat and has antibacterial and antifungal activities. The N-terminal peptide, also known as diffusible survival evasion peptide, promotes neural cell survival under conditions of severe oxidative stress. A glycosylated form of the N-terminal peptide may be associated with cachexia (muscle wasting) in cancer patients. Alternative splicing results in multiple transcript variants encoding different isoforms. [provided by RefSeq, Oct 2014] (NCBI Entrez Gene Database, 117159)

Genes (1168):
DNAJB1, NEDD4, SIK3, HSPD1, GSK3A, TCP1, MIA2, STBD1, MED30, MCM5, PRMT5, DYNC1LI1, HSPA8, F2, EIF3G, CCT6A, SMN2, ILF2, RPS15A, RPS25, MED9, S100A8, NUFIP2, GOLGA2, SMC4,
SAG, CHMP2A, SURF4, PFN2, H1-1, MDH1, SEC24C, RPSA, TRPV4, XRCC5, SFPQ, NUCLEOLIN, MDM2, PSMC4, MARK2, THBS1, TUBB, MED23, IGF2BP3, KANSL3, TUBA8, PPP2R1A, PC, YBX1, TNK2,
COPS5, RPS3, R3HCC1, ACTN4, FBL, DSG1, ACADM, LDB3, ATXN2L, TP53BP1, SKA1, FBXO2, HCFC1, DSP, PFDN2, AGO1, KIAA0232, COPRS, ACTG2, TNPO1, HSPA1B, RANGAP1, RANBP6, HNRNPM, HNRNPF,
AHNAK, SRRT, PTBP1, KRT33B, PRKAB1, ATG7, CDK7, PSMA4, GABARAPL2, KRT76, ZCCHC8, RPS13, POLR2I, MRPL16, PGAM2, CTTN, PKN2, APOA1, PCDH1, SPTAN1, SRP14, H2BC17, ARPC5L, RNH1, PSMB4,
KRT10, IRS4, PIM1, RDX, XPO1, CYP4Z2P, STRAP, PRMT1, PPP3R1, DYNC1H1, OXCT1, CARM1, HP, RPL18, TAF15, DNAJC13, YAE1, PCCA, HNRNPA0, POLR1B, CCT3, APOA4, RPTN, PLAG1, TUBA1C,
KCNMA1, RPS6KA4, MYO1C, KTN1, SERPINB4, PRPF39, MYL6, WBP2, MYH9, PRKDC, BAG3, EXOC6, ITGA11, RPL36, RAB3C, EIF2AK4, MED14, DLAT, ELL2, MED22, GNL3, JUN, POTEKP, PCBP2, NCOA3,
CTNNA1, RAB33B, IDS, STAU1, SEC24B, SORBS3, RBM34, PRDX3, HPRT1, ACTBL2, RPL23, LDHA, EIF3I, CAMKK2, MRPL12, MLEC, NME1, SPIN3, EGFR, PRPF4, CLCA2, ADRA1B, CLTC, KPNB1, MAPK14,
EEF1G, NSUN2, FYCO1, CHUK, DUT, TUBB4B, RYR2, LBR, KBTBD6, RPS27L, TTN, GPN3, RPL7A, RAB39A, ITGA2, MED6, H2BC13, RPL14, NUP214, GDI1, INPP5K, GAPDH, ACOT8, TUBA4A, H2AC4,
MTREX, TUBB6, RPLP0, NME2, DLST, GANAB, NUP188, ARHGEF6, NPM1, GSN, CDCP1, TUBA1B, ANXA1, LGALS7B, POLR2L, PPL, IARS1, HSPA4, POLR1C, ATP2A2, KCNAB1, ITIH1, DDX3X, APOC2, CAPN1,
AGA, SMARCA4, DDX20, CCT5, HSP90AA1, GOLGB1, AHSG, FAR1, RPS26, DDOST, ACACB, MELK, DARS1, TRA2A, MED18, PLA2G4F, GAPDHS, CDKN2B, SF3B1, YWHAQ, PRKACA, MAP1B, HDAC6, MED13L, UBA52,
UBE2V1, KRT6C, IGDCC4, TARDBP, DTD1, TPI1, PABPC1, KLK3, CPLX1, RAB35, STK3, PLS3, EIF4G1, ARG1, XRCC6, MARK3, POLR2F, HADHB, CTSD, NUDT3, BAG2, TXN, ENO2, SRP9, RPS28,
SNRNP200, RECQL4, ILK, IPO5, MDH2, CAMTA1, DHX15, DGAT2L7P, RECQL5, TIMM50, PCMT1, PSMA2, SRSF3, MAP7, HNRNPH3, EIF3C, RPS24, KRT73, UTRN, RPL35A, PPP1R12A, ALYREF, RCBTB1, NUDT21, ARFGEF2,
SNRNP70, KRT6B, CST3, KRT2, EXOSC10, NIPSNAP1, RBMXL1, IGHG1, XRN2, DERL1, ATP5MG, NOP56, GTF2I, TANK, MED10, TTR, POLR2B, CEP290, HSPA1L, EWSR1, MED16, ELAVL1, ATG4B, RPS6, VTN,
SDHA, YBEY, KPNA2, YTHDC2, ENO1, SERPINB13, P3H1, NEFM, RPS18, KRT15, PRPF38B, STK10, SDHB, CABLES1, DOK1, ALDH9A1, RBM10, RACK1, HDAC1, NQO2, RPL22, RPS9, CANX, COL8A1, BOLA2,
SIK2, DGKE, CAPZB, KHSRP, RPS14, CFD, DDX50, CYP2C8, AHCY, HSPA9, ALB, HNRNPC, PPP2CB, UBD, IL24, TENM3, CACNA1I, EPRS1, PEA15, SPINDOC, RPS16, POLR2E, SCAF1, RBM7, EMD,
SKA3, ANK2, ANXA7, NUDT1, DDX1, PSMC2, RPL27, RBMX, MED17, SH3BGRL2, BUB3, PSMA7, PRSS3, RPL17, PTK2B, PSMB6, TWF2, AURKB, CCT7, PPP2R2B, PFN1, PEBP1, CAD, HPX, SPATA31A7,
GPC4, IGKC, C4A, MVP, LETM2, CCNT1, CAVIN1, PSMB3, CAB39, STK33, AP2A1, BRIX1, EEF2, FAM107A, PSMD12, TGM3, HNRNPA1, YWHAH, HNRNPU, AP2B1, ERC2, DDX52, EIF3F, GSTP1, SLC5A3,
CHLSN, OR8D2, CFH, RPS6KA1, SQSTM1, RPS27, TUBB8, KRT17, STK38, F7, HNRNPDL, ATP5F1C, RESF1, SEC24A, YWHAE, RPN2, CTNND1, MRPS27, RPL4, CDK4, PRKAA2, RPL7, RRBP1, SDC3, G3BP1,
PPP4C, HSD17B10, TRAP1, HNRNPAB, IGF2BP1, TAGLN2, THRAP3, HCFC2, COPE, ALDH3A2, ALDH2, GSTM1, RPL3, HNRNPH2, LGMN, IGHM, RPS2, H1-10, AP2M1, DLD, EIF3E, EXOC1, RAB1A, DDX17, FAM120A,
EEF1A1, DSC2, IQGAP1, HNRNPD, DPYSL2, HMGB1, PSMD3, SACK1H, FAM91A1, VDAC1, PPM1A, APOA2, FASN, ATM, DYNLL1, SRSF1, ASPH, CRB1, DAZAP1, SNRNP40, RPS8, XPOT, SRSF7, KRT81, DDAH1,
HSP90AA2P, KRT4, AGO2, PHGDH, WDR45B, TAB1, JARID2, PDIA3, BMP2K, CALCOCO2, HNRNPA2B1, SKA2, DKC1, DYNC1LI2, EXOSC9, APOC3, MED4, CAMK1D, ANXA2, IFIT3, CTSA, SF3B3, RPL6, RPS3A, APOE,
IFIT1B, POLR1A, BPNT1, RBM14, ANP32A, CKMT1A, KRT18, VDAC2, MSH6, CDK8, ALDOC, PRPF8, MED26, ACTA2, SSR4, PRPH, SLC25A13, RPS6KA6, ARHGAP21, S100A11, SRSF5, CLTCL1, RPS12, PABPC4, NACA,
GYG1, TMLHE, MAG, PIP, EIF5A2, GRWD1, LARP1, PAN2, TMPO, PSMB5, NOP58, DDB1, TF, QDPR, NUAK1, MAPK8, UBE3B, TMED2, GFAP, FTSJ3, GEMIN5, GEMIN2, DYNC1I2, H2AC21, KARS1,
RSL1D1, HNRNPUL1, SERBP1, IPO7, RANBP3, PFKP, AAK1, CAPRIN1, MARK1, SFN, HNRNPH1, UCHL1, SAMHD1, SPATA24, TNFRSF14, PLEC, LARS1, PHC3, DGKZ, SUB1, PSMA5, S100A7, RBM25, CCT2, RAB15,
NOP10, HNRNPA3, PPP2R1B, NIF3L1, PRKAA1, KEAP1, CDK2, CFL1, PRDX1, SLC1A5, MAPK1, MED24, MED28, GEMIN4, COPB1, LDHAL6A, MATR3, RPL19, SERPINB12, SYK, HSD17B4, FSCN1, RPL37A, PSMB1, AIMP2,
SUMO2, TNK1, FLNA, RPS17, NKTR, PSMD13, SGO2, LPCAT2, S100A16, SPAST, MSR1, APOBEC3B, RPLP2, RPL23A, CNTNAP2, BCAP31, MIF, IGHG2, AFF4, UBE2K, RBBP6, TLN2, UBC, LGALS3BP, PIGK,
SNRPF, PSMD11, ZNF232, PRDX2, VCP, ARRB1, RAD50, PGAM1, PF4V1, KRT8, CHKB, FN1, KRT9, TIAL1, MED8, PRDX4, GRAP2, AIMP1, TGM1, VAMP2, AGL, SLC9A8, ASAH1, CUL3, PRKCD,
HBA2, SF3B2, LMNA, CALR, G3BP2, PSMC3, ARR3, NIPSNAP2, KRT78, UBR5, CLIC1, PSD4, EIF3H, GABARAP, THOC2, PTPN11, GRPEL1, CBR3, RUVBL1, SPR, HSPE1, DGKG, ALDOA, LSM2, CNOT1,
AP1M1, RARS1, AMPD1, RBBP7, CRISPLD2, TNIK, RPL30, EIF4B, MYL4, SLA2, KRT82, WDR77, NONO, MKI67, LARP4B, SCYL2, ECPAS, RBBP4, PCP4L1, CALU, CAPZA1, POLR2J, MED7, VIM, IQGAP3,
H4C6, LYZ, GNAI1, MED11, TFG, POLR2H, PRKCA, ITGB4, PSMD2, RPL13A, TUBB4A, AP3D1, IGKV1-5, KRT6A, TRIM21, C18orf32, PDE4B, ENO3, PPIA, RPS19, TUBA3C, GJC2, RPL12, MED15, GARIN5B,
IFIT2, BCKDHA, LSM12, SUPT16H, TUBB1, DSC1, U2SURP, TIAM1, TEX10, DST, RPL10, AMPD3, RAB11FIP5, GUK1, ANKAR, TMED10, EIF5A, NAA10, BCLAF1, ARRB2, KRT1, PDPK1, HSPA5, PKM, COPA,
CDC5L, HSP90AB1, RPS23, EEA1, YWHAB, RPLP1, GYS1, PABPC3, ATP5F1A, HSP90B1, MDN1, APOB, PSMB7, HSPA6, DNAJA1, CSNK2A1, NSMAF, DBN1, COPB2, FBXO22, PRKCSH, SNRPE, QPCT, TOE1, POLR1F,
QTRT2, P4HB, SRPK1, CDC42BPB, SYN2, APOC1, CDC42, MOV10, CAMK2G, AGRN, PSMC5, MED21, KPNA4, MED1, CKM, MED20, PHB1, EPDR1, SVOPL, CCT8, DHX9, MED13, TIA1, ZNRD2, AIFM1,
LAMB2, KRT80, PEG3, GABBR1, RO60, MYBBP1A, CALM1, PRPF19, LYAR, ATP5PO, NBR1, CFB, ILF3, CAMK2D, PLOD1, C1QBP, DDR1, SMC2, CKB, KRT31, KRT75, RAN, WDR26, QARS, FLNB,
EEF1B2, YWHAG, NUP88, TBKBP1, ETF1, PRSS1, HEBP1, S100A9, FLCN, TUFM, NUMA1, EXOC4, CSTB, NUP210, STK4, KRT85, MCM3, SERTAD4, TNRC6B, RANBP2, MED31, RUVBL2, ZNF292, NOP2, FLNC,
PRPF40A, LEO1, GCN1, ITGB5, IQCB1, ULK3, CD2BP2, RPL24, KRT5, SNRPG, KRT16, TRAPPC11, NLRC4, IFIT1, DNM1, PRKAG2, PPP2CA, RPS7, KYAT3, HACD3, MYH10, HSPH1, RPL15, PGK1, MCCC2,
NPHS1, EIF2B1, RBMXL2, PKN1, SGPL1, CRKL, HNRNPR, GSK3B, FLII, KRT3, SNRPB, U2AF2, PDIA6, PDZRN4, NXF1, YBX3, COXFA4, CUL2, SNRPA, CKAP4, CPSF6, MET, PSMB2, PGD, ABCD3,
YWHAZ, RBM39, RAD51D, CROT, SSBP1, DDX6, DDX5, EIF3B, AP4E1, RPL31, PCED1B, EPPK1, ACTN1, RPL8, TMED9, EIF4A1, DICER1, LAT, RPL10L, TBC1D2B, PRPF6, RPS11, PSMA3, CDK13, SRRM2,
KRT24, MED19, CDCA4, SUGP2, CLTA, RPL11, TRIM28, FGA, SNRPB2, MOB1A, PCP4, SF3B4, RTCB, OGT, GDI2, CSE1L, ANXA4, EFTUD2, SF3A1, FUS, KRT32, MED27, ATP6V1G2, GRB10, ERH,
WDR11, ATG3, TUBA4B, MYLK3, SETX, PDHB, NOLC1, PCBD1, CCT4, HNRNPL, HNRNPK, LIMA1, SERPING1, GPRC5A, RCN2, PAICS, TTPAL, OR3A2, SNRPD2, TSC22D1, MRE11, CALB1, HADHA, SKP1, EIF3L,
HNRNPUL2, TOP1, MARS1, SNRPD3, AURKA, CUL4B, ACOX1, POLR2G, PSMA1, RPS4X, TMEM160, ZNF326, CAPZA2, RPS21, PRDX6, TUBB2A, IMPDH2, PAFAH1B1, ATP1A1, RPL13, ACACA, NAT10, SERPINB2, PWP1, SQOR,
SERPINB3, POLR2D, MED29, EZR, FNIP1, SSB, CDK19, CLNS1A, RAB7A, DRC4, EEF1A2, GART, GABARAPL1, TUBB3, PDIA4, HRNR, TBK1, SEC23A, SERPINH1, HTATSF1, CDK3, OBSL1, UPF1, KLB, RPL27A,
CIRBP, TMOD3, MED12, SPIN1, NEK9, DDX21, RPN1, H1-2, HSPA7, PRSS3P2, PSMD4, RPL18A, UBASH3B, RPL10A, SCN5A, STXBP1, RPS6KA3, PRRC2C, PPBP, FER, CSNK1A1L, SLC25A3, SYNCRIP, KRT13, PRKCI,
H1-4, H2BC21, CAT, TUBA1A, RLF, HDAC2, RPL28, PUF60, ZRANB2, RPL5, CLTB, ATP5F1B, RAB14, SPTBN1, ACTL6A, DNAJC10, KRT77, KRT7, PSMD1, CALML5, PCCB, CDIPT, OR2T6, RPS20, IKBKE,
RPS10, POF1B, EEF1D, POLR2A, MCCC1, RCC2, SEC16A, PSMC1, CEP44, NAP1L1, MTHFD1, SH3BP5, ANGPT2, JUP, TPR, SNRPA1, ZC3HAV1, MED25, KRT19, PABPN1, SACS, UBB, CDC45, CPNE1, RPS29,
PKP1, MARK4, GPC6, HIRIP3, ARF1, NCOA7, SNRPD1, CTPS1, PRKAB2, RPS5, GAK, ST13, SNRPC, EIF3D, PLOD3, PCBP1, LOX, DMD, AZI2, SLC25A5, MAP3K11, FLG2, FH, PSMA6, ECH1,
PPM1B, DHX30, ACTB, KRT14, RPL21, MAPRE1, RPAP2, TCOF1, VPS35, HSPB1, PRKAG1, POLR2C, LTN1, EIF3A, NIP7, PALB2, PSMC6, PFKFB3

Link: http://www.ncbi.nlm.nih.gov/gene/117159
